Organism: Homo sapiens
Source: Harmonizome dataset HMDB Metabolites of Enzymes
Set type: metabolite
Association: protein-metabolite associations by manual literature curation
Measurement: association by literature curation

Genes (16):
- NT5E (5'-nucleotidase ecto)
- NMNAT2 (nicotinamide nucleotide adenylyltransferase 2)
- NT5C3A (5'-nucleotidase, cytosolic IIIA)
- NUDT12 (nudix hydrolase 12)
- NMNAT3 (nicotinamide nucleotide adenylyltransferase 3)
- NT5C (5', 3'-nucleotidase, cytosolic)
- NMRK2 (nicotinamide riboside kinase 2)
- NAMPT (nicotinamide phosphoribosyltransferase)
- NT5C1A (5'-nucleotidase, cytosolic IA)
- NT5M (5',3'-nucleotidase, mitochondrial)
- NT5C1B (5'-nucleotidase, cytosolic IB)
- ENPP1 (ectonucleotide pyrophosphatase/phosphodiesterase 1)
- NT5C2 (5'-nucleotidase, cytosolic II)
- NMRK1 (nicotinamide riboside kinase 1)
- NMNAT1 (nicotinamide nucleotide adenylyltransferase 1)
- ENPP3 (ectonucleotide pyrophosphatase/phosphodiesterase 3)

Gene set: beta-nicotinamide D-ribonucleotide
Link: http://www.hmdb.ca/metabolites/HMDB59645
